Organism: Homo sapiens
Source: Harmonizome dataset ChEA Transcription Factor Binding Site Profiles
Set type: transcription factor binding site profile
Association: gene-transcription factor binding site profile associations from low-throughput or high-throughput transcription factor functional studies
Measurement: association by data aggregation

Genes (2199):
A1CF, AAA1, AADACL4, AADAT, AASDH, AATF, ABCA12, ABCB11, ABCB4, ABCB5, ABCC12, ABCC3, ABCD4, ABCG1, ABHD17C, ABHD4, ABLIM1, ABLIM2, ABR, ABRA, ABTB2, ACAA2, ACHE, ACOT8, ACOX1,
ACOX3, ACOXL, ACSM4, ACSS1, ACSS3, ACTA2, ACTN1, ACTR3, ADAM11, ADAM28, ADAM29, ADAM7, ADAMTS16, ADAMTS17, ADAMTS18, ADAMTS8, ADAMTSL1, ADAP2, ADAR, ADARB2-AS1, ADCY2, ADD1, ADGRF2P, ADGRF4, ADGRG7,
ADGRL3, ADM, ADORA1, ADORA2B, ADRA2C, AFAP1, AFAP1L2, AFF1, AGER, AGFG2, AGL, AGMAT, AGPAT3, AGPS, AGR2, AGR3, AGTR1, AGTR2, AHCYL1, AHNAK, AHSA2P, AIFM1, AK8, AK9, AKAP11,
AKAP13, AKIP1, AKNAD1, AKR1C4, AKR1C8, AKR1E2, AKT2, ALCAM, ALDH1B1, ALDH4A1, ALG14, ALG2, ALK, ALOX5AP, ALPK2, ALS2, AMBN, AMER3, AMIGO2, AMOT, AMOTL1, ANGPT1, ANGPT2, ANK2, ANKDD1A,
ANKFN1, ANKFY1, ANKRD10, ANKRD11, ANKRD44, ANKRD50, ANKRD55, ANKRD6, ANKS1B, ANLN, ANO4, ANXA5, ANXA7, AOAH, AP1M1, AP1S2, AP1S3, APBA2, APC, APIP, APLP2, APOA4, APOLD1, AQP4, AQP4-AS1,
AQP9, ARAP2, ARB2A, ARF1, ARGLU1, ARHGAP15, ARHGAP18, ARHGAP22, ARHGAP24, ARHGAP26, ARHGAP28, ARHGAP31, ARHGAP32, ARHGAP6, ARHGEF10L, ARHGEF11, ARHGEF2, ARHGEF3, ARHGEF4, ARID1B, ARID2, ARID5B, ARK2C, ARL14EP, ARL4D,
ARL6IP4, ARL6IP6, ARMC2, ARMC7, ARNT2, ARSB, ARSG, ARX, ASAP2, ASH2L, ASIC2, ASPHD2, ATF3, ATIC, ATL2, ATP10B, ATP12A, ATP2A2, ATP2B4, ATP5PF, ATP6V0D2, ATP6V1B2, ATP8A2, ATP8B1, ATPAF1,
ATPAF2, ATXN7L1, ATXN7L2, ATXN8OS, AXDND1, AXIN2, B4GALNT3, B4GALT4, BACE1, BAG3, BAGE, BAHCC1, BAHD1, BAK1, BAMBI, BARHL1, BARX2, BASP1, BATF3, BBC3, BCAR3, BCAS1, BCAS2, BCAS3, BCAT1,
BCKDHB, BCL11B, BCL2L1, BCL2L10, BCL9L, BCR, BDH1, BEAN1, BEND3, BEX1, BEX3, BHLHE40, BICC1, BICD1, BICRA, BLCAP, BLK, BLMH, BLOC1S6, BMAL2, BMP2, BMP6, BMP7, BMPER, BMPR2,
BNC2, BNIP2, BOC, BOD1L2, BPESC1, BPNT2, BRD7, BRD9, BRINP3, BRIP1, BRS3, BRWD1, BST2, BTAF1, BTBD3, BTG2, C10orf90, C12orf43, C14orf93, C1D, C1GALT1, C1orf21, C1QTNF4, C22orf39, C2CD3,
C3, C6, C7orf25, C8B, C8orf58, C9orf50, CA12, CACHD1, CACNA1B, CACNA1C, CACNA1D, CACNA1E, CACNA1G, CACNA2D4, CADM1, CADPS, CALM2, CALML5, CAMK1D, CAMK2G, CAMTA1, CAP2, CAPN14, CAPN15, CARMIL1,
CAV1, CBLL2, CBLN1, CBX1, CBX3, CBX7, CBY2, CCBE1, CCDC125, CCDC150, CCDC167, CCDC177, CCDC18, CCDC24, CCDC25, CCDC3, CCDC34, CCDC81, CCDC92, CCDC97, CCKBR, CCL2, CCM2, CCN1, CCND3,
CCNG1, CCNQP1, CCR4, CCRL2, CCT6B, CCZ1B, CD2, CD200, CD200R1L, CD300E, CD36, CD3E, CD83, CD8A, CD93, CDC14A, CDC27, CDC42BPB, CDC42EP1, CDC42EP3, CDC50CP, CDCA7L, CDH22, CDH23, CDH4,
CDH8, CDHR2, CDK14, CDK15, CDK17, CDK3, CDK5RAP3, CDKN2AIP, CDKN3, CEBPB, CELA3B, CELF1, CELF4, CENPO, CEP135, CEP152, CEP162, CEP164, CEP192, CEP55, CER1, CES5A, CETN1, CFAP126, CFAP144P1,
CFAP20DC, CFAP410, CFAP43, CFAP45, CFAP52, CFAP68, CFLAR, CHAF1B, CHCHD3, CHD1L, CHD2, CHI3L1, CHIA, CHL1, CHM, CHN2, CHRM3, CHST1, CISD1, CISH, CIZ1, CKM, CKS2, CLDN1, CLDN18,
CLDN2, CLDN22, CLDN23, CLEC16A, CLIC4, CLIP2, CLIP4, CLMN, CLPB, CLVS2, CLXN, CMIP, CMKLR1, CMTM3, CMTM7, CMTR1, CNDP2, CNGA3, CNN1, CNNM1, CNTN3, CNTNAP2, CNTNAP4, CNTROB, COA5,
COA7, COBLL1, COG3, COL18A1, COL21A1, COL22A1, COL23A1, COL27A1, COL5A2, COL8A1, COLEC11, COMMD2, COMMD8, COMMD9, COPS2, COPS9, CORO2B, COX7B2, CP, CPE, CPEB1, CPEB3, CPEB4, CPQ, CPSF6,
CPVL, CPZ, CRACD, CRACR2A, CRB1, CREB5, CRIM1, CRIPTO, CRIPTO3, CSAD, CSF1, CSNK1A1L, CSNK1E, CSNK1G1, CSNK2A1, CSRNP1, CST5, CST6, CTF1, CTIF, CTLA4, CTNNBL1, CTNND1, CTXN3, CUBN,
CUEDC1, CUL4A, CUX2, CWC27, CWF19L2, CXCL12, CXCR4, CYFIP1, CYP1B1, CYP24A1, CYP27A1, CYP2A6, CYP2C9, CYRIB, CYTH1, DAAM1, DAB1, DACT2, DAPK1, DARS2, DCAF12L2, DCAF5, DCBLD2, DCSTAMP, DCTN5,
DCUN1D4, DDC, DDHD1, DDIT4, DDR2, DDX28, DDX47, DECR1, DEFB134, DEGS2, DENND2B, DENND5A, DEXI, DGAT2, DGKH, DGKI, DHRS3, DHX57, DHX8, DIAPH3, DIDO1, DIP2C, DISP1, DISP3, DLC1,
DLG2, DLG5, DLGAP4, DLX1, DLX2, DMAP1, DMBX1, DMTF1, DMTN, DNAH12, DNAH7, DNAJB12, DNAJB2, DNAJC15, DNAJC25, DNAJC27, DNM2, DNMBP, DNTT, DOCK2, DOCK3, DOCK8, DOK5, DOP1B, DORIP1,
DPH1, DRC3, DRD2, DSCAML1, DSCR10, DSCR4, DSCR8, DSEL, DST, DTNB, DUS2, DUSP13B, DUSP26, DUSP29, DUSP4, DUSP5, DUSP6, DYNC1H1, DYTN, E2F3, EBF2, ECE1, ECT2L, EDN1, EDN2,
EEA1, EEPD1, EFHD2, EFL1, EFNA5, EGFL7, EGFLAM, EHD3, EHF, EHHADH, EIF1B, EIF2B2, EIF2S2, EIF4EBP1, ELAPOR2, ELMO1, ELOVL2, EMILIN2, EML1, EML4, EMP2, EMX2, EMX2OS, ENC1, ENO1,
ENOSF1, ENOX2, ENTHD1, ENTPD4, EOMES, EPB41L4A, EPB41L4B, EPC2, EPG5, EPHA2, EPHA4, EPHB2, EPHB3, EPSTI1, ERG, ERGIC1, ERI1, ERI3, ERICH1, ERICH3, ERMN, ERP29, ERRFI1, ESCO2, ESR1,
ESRRG, ESX1, ETFB, ETNK1, ETS1, ETS2, ETV3L, ETV6, ETV7, EVX2, EXOC6, EXTL2, EYA2, F11R, FA2H, FAF2, FAH, FAM107B, FAM110B, FAM114A2, FAM124A, FAM131C, FAM135B, FAM149A, FAM161A,
FAM163A, FAM167A, FAM168A, FAM168B, FAM169BP, FAM171A1, FAM174B, FAM180A, FAM184A, FAM222A, FAM229B, FAM234B, FAM32A, FAM43A, FAM50B, FAM78B, FAM86C1P, FAR2, FAS, FBLN2, FBLN5, FBN1, FBN2, FBXL17, FBXL3,
FBXO17, FBXO21, FBXO34, FBXW2, FBXW4, FBXW8, FCRL5, FCSK, FER1L4, FER1L6, FGD4, FGD6, FGF1, FGF12, FGF13, FGF17, FGF5, FGF8, FGFR2, FGFR4, FGGY, FH, FHL3, FHOD3, FIBIN,
FIG4, FIGNL1, FILIP1, FILIP1L, FKBP5, FKSG49, FLNB, FLOT1, FLRT2, FLRT3, FLT1, FLVCR2, FMN2, FMNL3, FMOD, FN1, FNBP1L, FNBP4, FOSL2, FOXA2, FOXC1, FOXD2, FOXI1, FOXI2, FOXL2,
FOXL2NB, FOXN4, FOXO1, FOXO3, FOXP2, FOXP4, FOXQ1, FPR3, FRAS1, FREM1, FREM2, FRG2C, FRMD4A, FRRS1, FRRS1L, FRS2, FRY, FRZB, FSCN1, FSTL4, FXYD6, FYB2, FZD1, FZD2, FZD4,
FZD7, FZD8, GAB2, GABPA, GABRA2, GABRB3, GAD2, GADD45A, GALNT10, GALNT11, GALNT15, GALNT17, GALNT18, GAP43, GAPVD1, GARIN1B, GARIN4, GARIN6, GAS2L1, GAS5, GAS7, GATA3, GATA4, GATA6, GATM,
GBP4, GBP5, GC, GCNT1, GCNT2, GCOM1, GDF3, GEMIN7, GFOD3P, GFPT2, GID4, GIP, GJA1, GJB3, GJB5, GLCCI1, GLIPR2, GLIS3-AS1, GLRA4, GLRX5, GLRXP3, GLT1D1, GLUL, GMCL1, GMEB1,
GNA12, GNA13, GNAL, GNAO1, GNG2, GNG4, GOLGA7B, GOT1, GPAT3, GPC4, GPC6, GPHB5, GPM6B, GPR161, GPR37, GPR39, GPR45, GPR78, GPT2, GRAP2, GREB1, GRIA1, GRID2, GRIK3, GRIN2B,
GRIP1, GRM3, GRM4, GRP, GRPR, GRSF1, GSC, GSDMC, GSDME, GTF2B, GTF3C1, GTPBP4, GUCA2A, GUCY1A1, GUCY1B2, GUCY2D, GYG1, GYPE, H2BW4P, HABP2, HAND1, HCCS, HDAC9, HDDC2, HDGF,
HEATR6, HECTD4, HECW2, HELZ, HEMK2, HEXB, HIC1, HLX, HMGA2, HMGB3, HMGB4, HMGCR, HMGN1, HNF1B, HNF4A, HNRNPD, HNRNPF, HNRNPM, HOMER2, HOXA2, HOXB1, HOXD13, HOXD3, HRK, HROB,
HS2ST1, HS3ST1, HS3ST2, HS3ST3A1, HS3ST3B1, HS6ST1, HS6ST2, HSD17B14, HSD17B4, HSPA8, HSPB8, HSPH1, HTATSF1, HTR1A, HTR6, HYCC1, HYDIN, ID1, ID2, ID3, IDNK, IDO2, IER3, IFIT3, IFNLR1,
IFT43, IGBP1, IGF1R, IGF2BP1, IGFBPL1, IL12B, IL17RA, IL17RD, IL18R1, IL20RA, IL22RA2, IL33R, IL36R, IL9, ILDR1, INF2, INO80D, INPP4A, INPP4B, INPP5A, INPP5F, INSIG2, INSR, INTU, IPMK,
IQCF3, IQGAP2, IQSEC1, IRF2BP1, IRF2BPL, IRS2, IRX3, ISL1, ITGA4, ITGA6, ITGA9, ITGAD, ITGB5, ITGB6, ITIH5, ITLN2, ITPKB, IVNS1ABP, IWS1, JADE1, JAG1, JAG2, JAKMIP1, JAKMIP3, JAZF1,
JKAMP, JUND, KANK1, KAT14, KAT6B, KATNIP, KCNA5, KCNB1, KCNB2, KCNC4, KCNF1, KCNG4, KCNH3, KCNH8, KCNIP2, KCNIP4, KCNJ10, KCNJ15, KCNJ3, KCNK5, KCNK9, KCNMA1, KCNMB1, KCNN2, KCNN3,
KCNQ1DN, KCNQ1OT1, KCNS3, KCNV2, KCTD1, KCTD4, KCTD6, KDM4C, KDM7A, KHDRBS3, KIAA0232, KIAA0930, KIAA1671, KICS2, KIF26B, KIF5B, KIFAP3, KIFC3, KIT, KIZ, KL, KLF10, KLF2, KLF3, KLF4,
KLF6, KLF7, KLHDC7A, KLHL1, KLHL25, KLHL38, KLHL6, KLRA1P, KMO, KRAS, KRT13, KRT33A, KRT36, KRT73, KRTAP17-1, KRTAP5-9, KSR1, KY, L1TD1, L3HYPDH, LAMA1, LAMA2, LAMA3, LAMC3, LAPTM4B,
LBH, LBR, LCA10, LCA5L, LCP2, LDB2, LDHA, LDLRAD4, LEFTY1, LEFTY2, LEKR1, LEPROTL1, LGALS2, LGALS3BP, LGI2, LGR5, LGR6, LHX1, LHX5, LIFR, LIMCH1, LINC00303, LINC00479, LINC01121, LINC01465,
LINC01555, LINC01559, LINC01587, LINC02817, LINC02907, LINC03040, LIPI, LMBR1, LMCD1, LMF1, LMNA, LMNTD1, LMO1, LMX1A, LMX1B, LNX1, LOC284379, LOC284441, LOC388882, LOC93432, LOXL4, LPGAT1, LPIN1, LPIN3, LPL,
LRAT, LRBA, LRCH1, LRCH3, LRFN2, LRFN4, LRIG3, LRP12, LRRC1, LRRC2, LRRC30, LRRC37A, LRRC43, LRRC4C, LRRC8D, LRRFIP1, LRRK1, LRRN1, LRRN2, LRTM1, LRTOMT, LTBP2, LTBP4, LY6G5C, LY6G6E,
LYPD1, LYPD6B, LYZL2, LYZL4, LZTS1, MAB21L4, MACF1, MACROH2A1, MADD, MAF, MAGED1, MAGEF1, MAGI1, MAGI3, MAN1C1, MAN2A1, MANBA, MANBAL, MANEA, MAP2K6, MAP3K13, MAP3K14, MAP3K21, MAP3K3, MAP3K7,
MAP3K8, MAP4, MAP7, MAP9, MAPK13, MAPK4, MAPKAP1, MAPKAPK3, MARCHF11, MARCHF4, MARCHF5, MARK2, MARK3, MARS1, MAT2B, MATCAP2, MATN1, MATN2, MBD5, MBIP, MBP, MC2R, MCAM, MCC, MCTP2,
MDC1, MDGA1, MDH1, MDN1, MDS2, ME3, MECOM, MEGF10, MEGF9, MEIS1, METTL24, MFAP3, MFHAS1, MGAT4C, MGST2, MICAL2, MICAL3, MICALL1, MICU1, MIG7, MILR1, MIMS1, MINAR1, MINDY3, MINPP1,
MIR1915HG, MIR9-1HG, MIXL1, MLC1, MLLT10, MLYCD, MMP20, MN1, MNX1, MOGAT1, MON1B, MORF4L2, MORN2, MPPED1, MRC2, MRGPRX1, MRI1, MROH1, MRPL1, MRPL15, MRPS15, MRPS18A, MRPS23, MRPS25, MRPS6,
MRTFB, MSH6, MSMB, MSR1, MST1, MSX2, MTCL1, MTCL2, MTHFD1L, MTIF2, MTMR12, MTMR2, MTRES1, MTUS1, MUC13, MUC20, MUC3A, MVB12B, MX2, MXD4, MXI1, MXRA5, MYB, MYC, MYCL,
MYH9, MYO10, MYO16, MYO18B, MYO19, MYO1B, MYO3B, MYO5B, MYO7B, MYOCD, MYOF, MYOM1, MYOT, MYRFL, MYT1, NAA60, NADSYN1, NALF2, NANOGP1, NAV2, NBAS, NBEAL2, NBL1, NBPF12, NCAM1,
NCBP2, NCK2, NCKAP5, NCOA1, NCR1, NDFIP1, NDRG1, NDRG4, NDST2, NDUFB4, NEBL, NEDD4L, NEDD9, NEK2, NENF, NEUROD4, NFASC, NFATC1, NFATC2, NFE2L2, NFIX, NFKBIA, NHERF1, NHLH2, NHLRC3,
NHS, NIFK, NKAIN1, NKX2-1, NLRP12, NMNAT2, NMT2, NMUR2, NNAT, NOC2L, NODAL, NOG, NOS1, NOS2, NOTCH1, NPBWR1, NPCDR1, NPFFR2, NPM3, NPTX1, NPVF, NPY4R, NPY6RP, NQO2, NR3C1,
NRCAM, NREP, NRG1, NRG3, NRG4, NRIP1, NRL, NRP1, NRP2, NRXN2, NRXN3, NSG2, NSUN2, NT5DC4, NTF3, NTM, NTN1, NTN4, NTRK1, NTRK2, NUAK1, NUDT19, NUF2, NUMB, NUP160,
NUS1, NXN, NXPH4, NYAP2, OAZ2, OCA2, OCLN, ODAD2, ODC1, ODF1, ODF4, OLFM1, OLFML1, OPCML, OPN5, OR4B1, OR51M1, OR52A4P, OR5AK2, OR6B3, OR6S1, OR6V1, OR8A1, ORAI1, OSBP2,
OSBPL1A, OSCP1, OTOGL, OTOL1, OTOS, OTX2, OVOL2, OXER1, P3H2, P4HTM, PA2G4P4, PABPC1, PACS1, PACSIN2, PAFAH2, PAG1, PAK1, PALB2, PALLD, PALS2, PAPOLB, PAPOLG, PAPPA, PAPSS2, PAQR5,
PAQR9, PARD3, PARP1, PARVA, PARVB, PATJ, PATZ1, PAX2, PAX4, PAX6, PAX7, PAX9, PBK, PBOV1, PBX2, PBX3, PCARE, PCBD1, PCCA, PCDH1, PCDH19, PCDHAC2, PCDHB1, PCED1B, PCID2,
PCK2, PCNX1, PCSK2, PCSK5, PCTP, PDC, PDE10A, PDE11A, PDE1C, PDE2A, PDE4D, PDE4DIP, PDE9A, PDHA1, PDHX, PDIA5, PDIA6, PDIK1L, PDLIM1, PDLIM5, PDYN, PDZD8, PDZRN3, PDZRN4, PEDS1-UBE2V1,
PEF1, PER2, PFDN4, PGAP1, PGPEP1, PHACTR2, PHC2, PHETA1, PHF21B, PHLDB2, PIGM, PIK3C3, PIK3CG, PIK3R6, PIM1, PIM2, PIP4K2B, PIP5K1B, PIPOX, PIPSL, PIRT, PITPNA, PITPNC1, PITPNM2, PITX1,
PITX2, PKD1L3, PKDCC, PKHD1L1, PKIB, PKM, PKNOX2, PKP1, PKP4, PLAGL1, PLAUR, PLB1, PLCH1, PLCZ1, PLEKHA6, PLEKHA7, PLEKHG6, PLEKHM3, PLK3, PLLP, PLN, PLPP4, PLPP7, PLPPR5, PLRG1,
PLSCR2, PLXNA1, PLXNA2, PLXNA4, PLXNC1, PMAIP1, PMEPA1, PMF1, PMFBP1, PMS1, PMS2P3, PNLIPRP2, PNPLA1, POC5, PODXL, POGLUT1, POLG2, POLL, POLR1A, POSTN, POU2F1, POU2F3, POU5F1, PPFIA4, PPIF,
PPM1A, PPM1D, PPM1H, PPP1R14A, PPP1R15B, PPP1R16B, PPP1R21, PPP1R2C, PPP1R3B, PPP1R3C, PPP2R1B, PPRC1, PRAG1, PRAME, PRDM1, PRDM14, PRDM16, PRDX5, PRELID2, PREX1, PRICKLE2, PRKAG2, PRKCI, PRKCQ, PRLR,
PRMT2IP, PRMT8, PRND, PROSER1, PROSER2, PRPF40B, PRPH, PRPH2, PRPS1, PRR16, PRR23E, PRTFDC1, PSEN2, PSMA6, PSMB5, PSMD6, PSMF1, PSRC1, PTBP2, PTCH1, PTCHD1, PTGR3, PTPN1, PTPRD, PTPRJ,
PTPRM, PTPRO, PTPRT, PTPRU, PTRHD1, PTX3, PUM3, PVT1, PWWP2A, PXK, PXN, PXT1, PYCR2, PYDC2, QRFPR, QTMAN, RAB11FIP4, RAB17, RAB20, RAB25, RAB33A, RAB37, RAB3B, RAB40A, RAB40AL,
RAD18, RAD51AP2, RAI1, RALBP1, RALGPS1, RALYL, RANGRF, RAP1GAP, RAPGEF1, RARA, RASAL2, RASGEF1B, RASGRF1, RASGRP1, RASL11B, RASSF10, RASSF2, RASSF3, RAX, RBBP6, RBFOX1, RBM12B, RBM24, RBM33, RBM45,
RBP5, RCAN2, RDH10, RDH13, REPS2, RFC5, RFPL2, RFPL4B, RGMB, RGS2, RGS3, RGS6, RHOBTB3, RHOU, RHPN2, RIC1, RNASE11, RNASE12, RNASE9, RNF113B, RNF130, RNF19A, RNF208, RNF213, RNF5P1,
RNFT2, ROBO1, ROR1, ROR2, ROS1, RP1, RPGRIP1L, RPL7, RPRM, RPS6KA2, RPS6KA3, RPS6KC1, RRBP1, RREB1, RSPH1, RSPO4, RSRP1, RTN4RL1, RUBCN, RUBCNL, RUNX1T1, RUNX3, RUSC2, RXRG, RYR3,
S100A10, S100A2, S100PBP, S1PR1, S1PR3, SACK1F, SACM1L, SAE1, SAMD11, SAMSN1, SARAF, SASH1, SATB2, SAXO2, SBF1, SBF2, SCAMP1, SCARA3, SCARA5, SCARNA13, SCARNA17, SCARNA3, SCD5, SCEL, SCGB1A1,
SCHIP1, SCUBE1, SCUBE3, SDC3, SDCBP, SDCCAG8, SDK1, SDSL, SEC22A, SEC61B, SEL1L, SELENOF, SELENOS, SELENOT, SEMA3A, SEMA3E, SEMA5A, SEMA5B, SEMA6A, SEMA6D, SEMA7A, SENP5, SEPSECS, SEPTIN10, SEPTIN5,
SERHL2, SERINC3, SERINC5, SERP1, SERP2, SERPIND1, SERTAD2, SESN3, SETBP1, SETD2, SETD7, SEZ6, SFMBT2, SFR1, SFRP1, SFRP2, SFRP5, SFSWAP, SFTA3, SFXN1, SGMS1, SH2D2A, SH2D4A, SH3BP5, SH3PXD2A,
SH3RF1, SH3TC1, SH3TC2, SHANK2, SHB, SHE, SHISAL2A, SHLD1, SHQ1, SHROOM3, SIAH2, SIPA1L1, SIPA1L2, SIRAL2, SKAP1, SKIL, SLAMF1, SLAMF8, SLC10A2, SLC12A8, SLC13A3, SLC14A2, SLC16A5, SLC16A6, SLC1A1,
SLC20A1, SLC20A2, SLC22A16, SLC22A23, SLC22A3, SLC23A2, SLC24A5, SLC25A13, SLC25A19, SLC25A21, SLC25A28, SLC26A7, SLC26A9, SLC28A2, SLC28A3, SLC2A14, SLC2A3, SLC2A8, SLC2A9, SLC30A7, SLC34A2, SLC35A3, SLC35A4, SLC35F3, SLC35F5,
SLC36A2, SLC37A1, SLC37A3, SLC37A4, SLC38A2, SLC38A8, SLC39A8, SLC3A1, SLC3A2, SLC44A1, SLC44A5, SLC46A3, SLC47A1, SLC4A1AP, SLC5A12, SLC5A3, SLC66A1LP, SLC6A1, SLC6A2, SLC6A20, SLC6A4, SLC71A1, SLC7A11, SLC7A5, SLC7A5P2,
SLC8A1, SLCO2A1, SMAD2, SMAD3, SMAD6, SMAD7, SMAP1, SMARCAD1, SMARCD1, SMARCD3, SMC3, SMIM12, SMIM19, SMNDC1, SMOX, SMYD2, SNAPC5, SNHG1, SNHG29, SNORA37, SNORA55, SNORA59B, SNORD123, SNORD28, SNORD44,
SNORD49B, SNORD75, SNORD77, SNORD78, SNORD79, SNORD81, SNORD93, SNORD97, SNRPF, SNRPN, SNTN, SNX11, SNX13, SNX16, SNX18, SNX30, SNX7, SNX9, SOCS7, SORBS3, SORCS2, SORCS3, SOWAHC, SOX14, SOX17,
SOX21, SOX5, SP3, SPACA3, SPACA9, SPAG17, SPATA31B1P, SPATA31G1, SPATA9, SPDL1, SPINT2, SPOCK3, SPRING1, SPRY1, SPRY2, SPRY4, SPSB1, SPSB4, SPTAN1, SRC, SREBF1, SREK1IP1, SRGAP3, SRL, SRP9,
SRRM4, SRSF4, SSBP3, ST3GAL1, ST3GAL2, ST3GAL4, ST3GAL5, ST6GAL1, ST6GAL2, ST6GALNAC2, ST6GALNAC3, ST8SIA1, ST8SIA2, ST8SIA3, ST8SIA4, ST8SIA5, STAG1, STAM, STAM2, STARD13, STARD4, STAT4, STEAP3, STING1, STK35,
STK38L, STK40, STOX2, STPG4, STT3B, STX17, STX8, SUCO, SUGCT, SULF2, SUMO1P1, SUOX, SUPT7L, SV2B, SYF2, SYN3, SYNDIG1L, SYNE1, SYNE3, SYNJ1, SYNM, SYNPO, SYNPO2L, SYTL3, TADA2A,
TAF1, TAF8, TAFA2, TAGLN2, TAL2, TANC1, TARS1, TAS2R1, TBC1D14, TBC1D2, TBC1D22B, TBC1D4, TBCA, TBCEL, TBX3, TBXAS1, TCEA1, TCEA2, TCF4, TCF7L1, TCF7L2, TCP11L1, TDRD10, TDRD12, TDRD3,
TDRD7, TEAD1, TEDDM1, TENM2, TENM4, TENT4A, TESC, TEX38, TEX44, TFB1M, TFDP3, TFG, TGFB3, TGFBR1, TGFBR2, THAP2, THEM4, THOC1, THOP1, THSD7B, TIAM2, TIPARP, TIPRL, TLE2, TLE3,
TLN2, TLR4, TLR5, TM6SF1, TMC1, TMC3, TMC5, TMCC3, TMCO1, TMCO4, TMED3, TMEFF2, TMEM108, TMEM116, TMEM132B, TMEM132D, TMEM135, TMEM160, TMEM163, TMEM168, TMEM179, TMEM185A, TMEM244, TMEM25, TMEM260,
TMEM266, TMEM270, TMEM31, TMEM37, TMEM38B, TMEM39A, TMEM40, TMEM50A, TMEM51, TMEM65, TMEM67, TMEM86A, TMEM87B, TMEM92, TMPRSS11B, TMPRSS4, TMPRSS5, TMPRSS6, TMTC1, TNFAIP8, TNFRSF19, TNFRSF21, TNFRSF8, TNFRSF9, TNFSF14,
TNFSF8, TNIK, TNK2, TNNT2, TNR, TNRC6B, TNS2, TNS4, TOB1, TOGARAM2, TOM1L2, TOMM20, TOMM34, TOMM7, TOP2B, TOX2, TP53INP1, TP53TG5, TP63, TPM1, TPRXL, TRAF3IP2, TRAK1, TRAPPC6B, TRAPPC9,
TRARG1, TRIB1, TRIM2, TRIM29, TRIM32, TRIM38, TRIM67, TRIOBP, TRIP10, TRIP13, TRMT9B, TRPA1, TRPM7, TRPV3, TSEN2, TSG1, TSHZ1, TSHZ3, TSKU, TSN, TSPAN13, TSPAN18, TSPAN2, TSPAN5, TSPAN8,
TSPAN9, TSPO2, TTC28, TTC39B, TTC39C, TTC7B, TTF1, TTLL5, TTYH3, TUBB4B, TUBE1, TUSC1, TUSC3, TVP23C, TWSG1, TXN2, UACA, UBA1, UBAC2, UBAP2, UBE2D4, UCHL1, UCK2, UCN3, UCP1,
UGGT2, UHMK1, ULK2, ULK4, UNC50, UNC5C, UNC5CL, UNC5D, UNC79, UNQ6494, UPB1, UPF3A, UPK1B, UQCRHL, URGCP, UROD, USP2, USP24, USP3, USP53, USP54, USPL1, UTS2, VANGL1, VASH1,
VAX1, VCAM1, VDAC1, VDAC2, VIPR2, VPS53, VPS72, VRTN, VSIG8, VSTM2L, VWA3B, WARS1, WDR1, WDR27, WDR31, WDR44, WDR54, WDR6, WDR75, WFDC1, WNK1, WNK3, WNT2B, WNT3, WNT4,
WNT5B, WSB2, WSCD1, WSCD2, WT1, WT1-AS, WWC2, WWC2-AS2, XDH, XKR5, XKR6, XPO6, XPO7, XYLT2, YARS1, YPEL2, YPEL5, ZAP70, ZBED2, ZBTB1, ZBTB11, ZBTB16, ZBTB18, ZBTB25, ZBTB40,
ZBTB8A, ZC3H13, ZC3H18, ZC3H18-DT, ZC3H3, ZDHHC7, ZFC3H1, ZFP36, ZFP36L2, ZFPM1, ZFPM2, ZHX2, ZIC1, ZIC2, ZMAT4, ZMIZ1, ZMYND8, ZNF114, ZNF148, ZNF18, ZNF35, ZNF385D, ZNF438, ZNF462, ZNF496,
ZNF516, ZNF532, ZNF558, ZNF587, ZNF608, ZNF630, ZNF648, ZNF658B, ZNF670, ZNF683, ZNF695, ZNF740, ZNF76, ZNF774, ZNF792, ZNF830, ZNF831, ZNHIT3, ZNRF3, ZNRF4, ZSCAN22, ZSWIM3, ZSWIM4, ZSWIM5

Set: SMAD4-21741376-HESC-HUMAN
Study: PMID:21741376
